Kinase: VEGFR1 (fms related receptor tyrosine kinase 1)
Species: Homo sapiens
Database: KEA3, The Kinase Library library
Content: substrates predicted from peptide-array kinase motifs

Predicted substrates (74):
ABLIM3, ACLY, ADD2, AFAP1L2, AHNAK, ALOX5, AP2B1, ARHGAP30, ARHGAP32, ARHGAP35, BCLAF1, CBFB, CCDC50, CD22, CD226, CDC42, CEP43, CLDN3, DDR2, DDX41, EIF1, EIF1B, ELMO2, EPHA7, ERBB3,
ERBB4, FLT3, GTF2I, HDAC1, HNRNPR, IL6R, IRS4, JAK1, JAK2, KCNJ2, KCTD12, KDR, KIT, LAT, LAX1, LRBA, LURAP1L, MCC, MELK, MRPS27, NDUFS6, NEDD9, NTRK3, PDAP1, PDCD5,
PDGFRA, PLEKHA6, PM20D2, PTK2B, PTPN11, RAC1, RCN2, RHOA, SEC14L2, SEC14L3, SH2D1B, SRSF10, TANC2, THADA, TJP1, TLN1, TMOD3, TP73, TRA2B, TRAF3IP2, TYK2, UPF3B, VIPAS39, ZFYVE16
